Organism: Arabidopsis thaliana
Source: Plant Cistrome DAP-seq (O'Malley et al. 2016)
Assay: DAP-seq on PCR-amplified, unmethylated leaf genomic DNA
Peaks: 722
Target rule: peak summit from 1,000 bp upstream to 200 bp downstream of the gene start

Genes with a peak near their start (338):
FHL, AT3G57880, BBX28, AT5G66770, AT2G21520, RBP47B, AT2G43370, CDT1B, AT1G66290, AT5G27920, AT5G47430, NAS2, AT2G42100, WRKY21, ABCB23, ECT10, AT3G20300, UMAMIT10, AT4G35320, CAS1, AT4G01130, LBD41, POM1, AT2G47380, AT1G79470,
AT5G21280, TMN1, AT2G46580, AT1G23890, AT1G64142, GAMMA-ADAPTIN 1, AT3G61826, HSFA3, RPK1, RPS15, AT3G62060, AT5G55180, AT5G13560, GID1B, AAH, PIL2, AT5G37570, DMS11, WDL1, AT5G62570, iqd2, AT5G57000, AT5G15950, AT4G16750, AT1G02660,
UBQ10, AT1G80831, AT4G10010, SPL1, AT1G20870, AT5G40050, AT3G12590, AT5G21020, AT4G28240, AT3G29791, ATHM3, MYA1, RHA2B, AT5G66290, AT3G50651, BRU6, VLN1, AT1G43624, AT2G01020, CSY3, HAM4, APX1, DAN1, AT5G06980, CHR42,
AHL22, WRKY39, AT2G47370, CES, AT1G06002, EDS16, AT4G29310, CESA6, AT3G17020, BIO2, ACYB-2, XIH, AT1G33910, AT5G45210, AT3G46540, AT1G79030, AT5G56240, AT3G46430, AT3G58730, BRG2, PUB9, SCPL49, BON1, AT4G26770, KIPK,
AT4G07380, AT1G05860, AT5G61997, IQD1, HY5, AT5G48220, GolS2, AT3G44380, AT5G65470, BON2, AT5G56460, CCA1, XLG1, AT2G44660, AT5G11230, AT4G25070, AT3G57810, AT1G15810, AT5G06970, TPPH, STO, AT3G27210, AT5G59020, GOX2, GBF3,
HA2, AT3G08762, NUDT16, AT2G42150, AT5G21940, AT3G15585, AT1G60890, ARI11, AT5G18590, AT1G20890, MIPS1, HY2, AT1G70750, RPN1A, AT5G24155, RHD3, PIPK11, AT4G25580, PnsL4, BES1, RDUF1, AT1G33420, AT5G40855, AT1G01453, GBF2,
AT3G53950, FBH3, EPC1, TIC, AT2G01021, AT3G14410, AT3G15220, AT2G25520, LBD18, AT2G44830, VMA10, AT2G31210, BBX9, NAC004, AT2G46380, AT1G80130, WRKY32, RSZ21, AT2G01023, AT5G64790, AT5G24820, AT2G41231, AT4G01328, AT4G30940, TCP11,
AT2G33280, AT2G39950, GLR5, CRN, BGAL10, AT1G25520, AT5G40060, WRKY11, AT3G50650, SNRK2.4, AT1G78760, GGH1, AT1G61640, AT3G56330, AT1G01320, AT1G64140, CXIP2, ACR9, AT4G35750, DDF1, SPIK, AT3G50340, AT1G15800, EXO70H4, AT3G01400,
NAGS2, AT3G10415, AT5G52330, AT1G02670, AT4G30830, cpHsc70-1, NEF1, COL4, AT2G41780, AT1G07870, AT4G14200, AT3G04850, BT2, AT5G16250, HLL, MT2B, AT3G56320, SBH2, AT3G32940, AT5G14790, AT3G57062, GT2, GTE7, AT5G02580, AT5G40860,
AT2G41770, AT2G08986, AT5G35730, AT1G50630, AXL, Tic62, AT2G46000, AT1G72175, AT4G17670, AT5G49120, WIP3, AT4G35335, AT2G01010, AT4G20930, AT4G01330, AT4G24290, AT3G15200, AT3G06142, BBX16, AT1G63640, ARK2, UBC25, CIP1, AT1G12490, AT5G17350,
RABA4C, AT5G57410, AT5G20430, AT1G71110, AT1G20875, APG8H, BGAL1, AT3G57060, AT4G02800, LBD4, SNRK2.10, APC6, AT1G20070, AT5G03310, CYP71B23, AT5G49138, VEL1, MAP65-1, AT4G35880, ELF9, RBL14, RAV1, NET3A, SHV3, ACP4,
DCP2, SPL12, AT3G13880, ATLP-1, EXO70A2, AT5G57580, AT5G14230, PAP1, CYCA1;2, AT3G09140, AT1G07885, WRKY47, COR47, ZFN2, OASA2, AT5G64780, AT1G76460, Iqd4, IAA11, MYB120, AT1G31319, AGO9, AT1G04150, AT3G55735, AT1G20880,
BGAL12, AT5G15948, AT3G06470, AT1G62290, BT5, IAA10, AT4G04190, COR314-TM2, ARP4, AT4G34975, OFP1, AT5G24810, SPD1, AT3G63270, EXL3, AT5G38300, MAP65-2, NEK4, MRLK, FLA9, AT2G36350, AT5G47435, BRM, GTE2, TPPI,
AT3G04000, CESA5, AT2G23650, CMPG2, AT5G05910, SBE2.2, NAC044, RBP47A, AT2G36370, INT4, NRAMP1, AT4G31615, AT4G26555

Regulon: TCP11 binding targets
Family: TCP
Product: TCP family transcription factor
GEO sample: GSM1925647
